GO term: Mon1-Ccz1 complex
Species: Macaca mulatta
Database: Gene Ontology annotations
Description: A protein complex that functions as a guanine nucleotide exchange factor (GEF) and converts Rab-GDP to Rab-GTP. In S. cerevisiae, this complex consists of at least Mon1 and Ccz1, and serves as a GEF for the Rab Ypt7p.
Identifier: GO:0035658
Parent terms: is a guanyl-nucleotide exchange factor complex; part of late endosome
Aspect: cellular component
Evidence codes: IBA biological aspect of ancestor; IEA electronic annotation

Genes annotated directly: part of, IBA; IEA (5):
- MON1B (MON1 homolog B, secretory trafficking associated)
- LOC718128 (CCZ1 vacuolar protein trafficking and biogenesis associated)
- RMC1 (regulator of MON1-CCZ1)
- LOC106995287 (vacuolar fusion protein CCZ1 homolog B)
- MON1A (MON1 homolog A, secretory trafficking associated)
